Compound: cerivastatin
Species: Homo sapiens
Database: Probes & Drugs

Targets (7):
- CHRM1 (cholinergic receptor muscarinic 1): cellular pActivity 4.64
- PDE4A (phosphodiesterase 4A): biochemical pActivity 4.67
- ADRA1A (adrenoceptor alpha 1A): cellular pActivity 4.6
- TBXA2R (thromboxane A2 receptor): cellular pActivity 4.7
- ESR1 (estrogen receptor 1): biochemical pActivity 4.63
- RORC (RAR related orphan receptor C): biochemical pActivity 4.95
- HMGCR (3-hydroxy-3-methylglutaryl-CoA reductase): competitive inhibitor, inhibitor; biochemical pActivity 8.12; drug target
